Organism: Homo sapiens
Source: Harmonizome dataset HPO Gene-Disease Associations
Set type: phenotype
Association: gene-phenotype associations by mapping disease genes to disease phenotypes
Measurement: association by data aggregation

Genes (118):
- AK2 (adenylate kinase 2)
- ANTXR2 (ANTXR cell adhesion molecule 2)
- AQP5 (aquaporin 5)
- ATP2C1 (ATPase secretory pathway Ca2+ transporting 1)
- ATP6V0A2 (ATPase H+ transporting V0 subunit a2)
- BLNK (B cell linker)
- BMS1 (BMS1 ribosome biogenesis factor)
- BTD (biotinidase)
- BTK (Bruton tyrosine kinase)
- CARD9 (caspase recruitment domain family member 9)
- CAV1 (caveolin 1)
- CCN2 (cellular communication network factor 2)
- CCR6 (C-C motif chemokine receptor 6)
- CCT5 (chaperonin containing TCP1 subunit 5)
- CD79A (CD79a molecule)
- CD79B (CD79b molecule)
- CLEC7A (C-type lectin domain containing 7A)
- COL1A1 (collagen type I alpha 1 chain)
- COL3A1 (collagen type III alpha 1 chain)
- COL7A1 (collagen type VII alpha 1 chain)
- CTC1 (CST telomere replication complex component 1)
- CTLA4 (cytotoxic T-lymphocyte associated protein 4)
- CTSC (cathepsin C)
- CYBA (cytochrome b-245 alpha chain)
- CYBB (cytochrome b-245 beta chain)
- DKC1 (dyskerin pseudouridine synthase 1)
- DOCK8 (dedicator of cytokinesis 8)
- DSP (desmoplakin)
- ELANE (elastase, neutrophil expressed)
- FERMT1 (FERM domain containing kindlin 1)
- FOXC2 (forkhead box C2)
- GBE1 (1,4-alpha-glucan branching enzyme 1)
- GJB2 (gap junction protein beta 2)
- GJB6 (gap junction protein beta 6)
- GNAQ (G protein subunit alpha q)
- HBB (hemoglobin subunit beta)
- HLA-B (major histocompatibility complex, class I, B)
- HLA-DPB1 (major histocompatibility complex, class II, DP beta 1)
- HLA-DRB1 (major histocompatibility complex, class II, DR beta 1)
- IDH1 (isocitrate dehydrogenase (NADP(+)) 1)
- IDH2 (isocitrate dehydrogenase (NADP(+)) 2)
- IGHM (immunoglobulin heavy constant mu)
- IGLL1 (immunoglobulin lambda like polypeptide 1)
- IKBKG (inhibitor of nuclear factor kappa B kinase regulatory subunit gamma)
- IL12B (interleukin 12B)
- IL17F (interleukin 17F)
- IL17RA (interleukin 17 receptor A)
- IRF5 (interferon regulatory factor 5)
- ITGA6 (integrin subunit alpha 6)
- ITGB4 (integrin subunit beta 4)
- JUP (junction plakoglobin)
- KIAA0319L (KIAA0319 like)
- KIF11 (kinesin family member 11)
- KRT1 (keratin 1)
- KRT10 (keratin 10)
- KRT14 (keratin 14)
- KRT5 (keratin 5)
- LAMA3 (laminin subunit alpha 3)
- LAMB3 (laminin subunit beta 3)
- LAMC2 (laminin subunit gamma 2)
- LBR (lamin B receptor)
- LRRC8A (leucine rich repeat containing 8 VRAC subunit A)
- LYST (lysosomal trafficking regulator)
- MBTPS2 (membrane bound transcription factor peptidase, site 2)
- MLX (MAX dimerization protein MLX)
- MPV17 (mitochondrial inner membrane protein MPV17)
- MYD88 (MYD88 innate immune signal transduction adaptor)
- NCF1 (neutrophil cytosolic factor 1)
- NCF2 (neutrophil cytosolic factor 2)
- NCF4 (neutrophil cytosolic factor 4)
- NGF (nerve growth factor)
- NHP2 (NHP2 ribonucleoprotein)
- NOD2 (nucleotide binding oligomerization domain containing 2)
- NOP10 (NOP10 ribonucleoprotein)
- NOTCH2 (notch receptor 2)
- NOTCH3 (notch receptor 3)
- NTRK1 (neurotrophic receptor tyrosine kinase 1)
- OCRL (OCRL inositol polyphosphate-5-phosphatase)
- PDGFB (platelet derived growth factor subunit B)
- PDGFRB (platelet derived growth factor receptor beta)
- PEPD (peptidase D)
- PIGL (phosphatidylinositol glycan anchor biosynthesis class L)
- PIK3R1 (phosphoinositide-3-kinase regulatory subunit 1)
- PKP1 (plakophilin 1)
- PROC (protein C, inactivator of coagulation factors Va and VIIIa)
- PROS1 (protein S)
- PRTN3 (proteinase 3)
- PSTPIP1 (proline-serine-threonine phosphatase interacting protein 1)
- PTCH1 (patched 1)
- PTH1R (parathyroid hormone 1 receptor)
- PTPN22 (protein tyrosine phosphatase non-receptor type 22)
- RETREG1 (reticulophagy regulator 1)
- RTEL1 (regulator of telomere elongation helicase 1)
- SERPINB7 (serpin family B member 7)
- SLC39A4 (solute carrier family 39 member 4)
- SLURP1 (secreted LY6/PLAUR domain containing 1)
- SPTLC2 (serine palmitoyltransferase long chain base subunit 2)
- STAT1 (signal transducer and activator of transcription 1)
- STAT3 (signal transducer and activator of transcription 3)
- TAP1 (transporter 1, ATP binding cassette subfamily B member)
- TAP2 (transporter 2, ATP binding cassette subfamily B member)
- TAPBP (TAP binding protein)
- TCF3 (transcription factor 3)
- TERC (telomerase RNA component)
- TERT (telomerase reverse transcriptase)
- TINF2 (TERF1 interacting nuclear factor 2)
- TMC6 (transmembrane channel like 6)
- TMC8 (transmembrane channel like 8)
- TP63 (tumor protein p63)
- TRAF3IP2 (TRAF3 interacting protein 2)
- TREX1 (three prime repair exonuclease 1)
- TRPV3 (transient receptor potential cation channel subfamily V member 3)
- USB1 (U6 snRNA biogenesis phosphodiesterase 1)
- WAS (WASP actin nucleation promoting factor)
- WIPF1 (WAS/WASL interacting protein family member 1)
- WNK1 (WNK lysine deficient protein kinase 1)
- WRAP53 (WD repeat containing antisense to TP53)
- WRN (WRN RecQ like helicase)

Gene list: skin ulcer
A discontinuity of the skin exhibiting complete loss of the epidermis and often portions of the dermis and even subcutaneous fat. (Human Phenotype Ontology, HP_0200042)
Link: http://compbio.charite.de/hpoweb/showterm?id=HP:0200042
